# inviable (part 1 of 4)

Organism: Saccharomyces cerevisiae S288C
Source: Saccharomyces Genome Database phenotype annotations
Aspect: observable

The inability to grow under standard growth conditions. For S. cerevisiae, this means that visible colonies are not formed from single cells on complete glucose medium (YPD) plates at 30 deg C under normal atmospheric conditions.

Genes whose perturbation gives this phenotype (1346):
- AAR2: null, systematic mutation set PMID:12140549
- AAT2: null, systematic mutation set PMID:20413493
- ABD1: null, classical genetics PMID:8552073; null, systematic mutation set PMID:12140549
- ABF1: null, classical genetics PMID:2620828; null, systematic mutation set PMID:12140549; overexpression, systematic mutation set PMID:16455487
- ABP1 (Abp1p): overexpression, large-scale survey PMID:1468625; overexpression, classical genetics, elevated temperature (37°C) PMID:3060468
- ACC1 (acetyl-CoA carboxylase ACC1): null, systematic mutation set PMID:12140549
- ACP1: null, systematic mutation set PMID:12140549
- ACS2: null, systematic mutation set PMID:12140549; null, classical genetics PMID:22876324
- ACT1: dominant negative, classical genetics PMID:1935913; null, classical genetics PMID:1935913; overexpression, large-scale survey PMID:1468625; 2 more
- ADE12: null, classical genetics, YPD, unable to grow on rich media; conditionally lethal; produces YPD+ revertants at high frequency; part PMID:40331943
- ADE13: null, classical genetics, glucose or fructose as carbon source PMID:7896125; null, systematic mutation set PMID:12140549
- ADK1: null, systematic mutation set PMID:20413493
- AFG2: null, classical genetics PMID:8109176; null, systematic mutation set PMID:12140549
- AIM26: null, homozygous diploid, systematic mutation set PMID:11470404
- AKL1: overexpression, classical genetics, overexpression of wt Akl1 or non-phosphorylatable Akl1-S960A/S1072A is toxic, while kinase-dead akl1 PMID:29895620
- ALA1: null, systematic mutation set PMID:12140549; reduction of function, classical genetics, residue Gly102 in human AARS is equivalent to residue Gly106 in yeast Ala1p PMID:25904691; null, classical genetics PMID:31705293
- ALG1: null, systematic mutation set PMID:12140549
- ALG13 (N-acetylglucosaminyldiphosphodolichol N-acetylglucosaminyltransferase catalytic subunit ALG13): null, systematic mutation set PMID:12140549; null, classical genetics PMID:16100110
- ALG14: null, systematic mutation set PMID:12140549; null, classical genetics PMID:16100110
- ALG2: null, systematic mutation set PMID:12140549
- ALG7: null, systematic mutation set PMID:12140549; null, classical genetics PMID:27822701
- ALR1: null, systematic mutation set PMID:12140549
- AME1: null, classical genetics PMID:10407271; null, systematic mutation set PMID:12140549
- AMN1: overexpression, systematic mutation set PMID:16455487
- AOS1 (E1 ubiquitin-activating protein AOS1): null, systematic mutation set PMID:12140549
- APC1: null, systematic mutation set PMID:12140549
- APC11: null, classical genetics PMID:10487928; null, systematic mutation set PMID:12140549
- APC2: null, classical genetics PMID:11054824; null, systematic mutation set PMID:12140549
- APC4: null, systematic mutation set PMID:12140549
- APC5: null, systematic mutation set PMID:12140549
- ARB1: null, systematic mutation set PMID:12140549; null, classical genetics PMID:16260602
- ARC15: null, systematic mutation set PMID:12140549
- ARC19: null, systematic mutation set PMID:12140549
- ARC35: null, systematic mutation set PMID:12140549
- ARC40: null, classical genetics PMID:10377407; null, systematic mutation set PMID:12140549
- ARH1 (NADPH-adrenodoxin reductase): null, classical genetics PMID:9818721; null, systematic mutation set PMID:12140549
- ARK1 (serine/threonine protein kinase ARK1): overexpression, systematic mutation set PMID:16455487
- ARP1: overexpression, classical genetics, lethal at all temperatures when overexpressed from the GAL1 promoter PMID:8069915
- ARP2: null, classical genetics, arrest as single cells with a large bud PMID:1729653; null, systematic mutation set PMID:12140549
- ARP3: null, classical genetics, 55% unbudded, with remaining 45% arresting as either small budded (28%) or large budded (17%) mononu PMID:8840501; null, classical genetics, terminal arrest; 52% unbudded, with remainder having first cycle small or large budded arrest PMID:9301024; null, systematic mutation set PMID:12140549
- ARP4: null, systematic mutation set PMID:12140549
- ARP5 (actin-related protein ARP5): null, systematic mutation set PMID:20413493
- ARP7: null, classical genetics PMID:9844636; null, systematic mutation set PMID:12140549
- ARP9: null, classical genetics PMID:9844636; null, systematic mutation set PMID:12140549
- ASA1: null, systematic mutation set PMID:12140549
- ASK1: null, systematic mutation set PMID:12140549; conditional, homozygous diploid, permissive temperature (24°C), ploidy-specific lethality; tetraploid derivative of the ts allele is temperature sensitive at 24°C a PMID:17024086
- ATG1: overexpression, systematic mutation set PMID:16455487; null, classical genetics, nitrogen starvation, essential for autophagy; inviable after 3 day nitrogen starvation followed by transfer to rich media PMID:32693712
- ATG10: null, classical genetics, nitrogen starvation, essential for autophagy; inviable after 3 day nitrogen starvation followed by transfer to rich media PMID:32693712
- ATG12: null, classical genetics, nitrogen starvation, essential for autophagy; inviable after 3 day nitrogen starvation followed by transfer to rich media PMID:32693712
- ATG13 (serine/threonine protein kinase regulatory subunit ATG13): null, classical genetics, nitrogen starvation, essential for autophagy; inviable after 3 day nitrogen starvation followed by transfer to rich media PMID:32693712
- ATG14: null, classical genetics, nitrogen starvation, essential for autophagy; inviable after 3 day nitrogen starvation followed by transfer to rich media PMID:32693712
- ATG15: null, classical genetics, nitrogen starvation, essential for autophagy; inviable after 3 day nitrogen starvation followed by transfer to rich media PMID:32693712
- ATG16: null, classical genetics, nitrogen starvation, essential for autophagy; inviable after 3 day nitrogen starvation followed by transfer to rich media PMID:32693712
- ATG17: null, classical genetics, nitrogen starvation, essential for autophagy; inviable after 3 day nitrogen starvation followed by transfer to rich media PMID:32693712
- ATG18: null, classical genetics, nitrogen starvation, essential for autophagy; inviable after 3 day nitrogen starvation followed by transfer to rich media PMID:32693712
- ATG2: null, classical genetics, nitrogen starvation, essential for autophagy; inviable after 3 day nitrogen starvation followed by transfer to rich media PMID:32693712
- ATG3: null, classical genetics, nitrogen starvation, essential for autophagy; inviable after 3 day nitrogen starvation followed by transfer to rich media PMID:32693712
- ATG4: null, classical genetics, nitrogen starvation, essential for autophagy; inviable after 3 day nitrogen starvation followed by transfer to rich media PMID:32693712
- ATG5 (Atg5p): null, classical genetics, nitrogen starvation, blockage of endocytosis based on lack of transfer of GFP-Sna3 into the vacuole for degradation PMID:32693712
- ATG7: null, classical genetics, nitrogen starvation, essential for autophagy; inviable after 3 day nitrogen starvation followed by transfer to rich media PMID:32693712
- ATG8: null, classical genetics, nitrogen starvation, essential for autophagy; inviable after 3 day nitrogen starvation followed by transfer to rich media PMID:32693712
- ATG9: null, classical genetics, nitrogen starvation, essential for autophagy; inviable after 3 day nitrogen starvation followed by transfer to rich media PMID:32693712
- ATM1: null, systematic mutation set PMID:12140549
- ATP16: null, systematic mutation set PMID:12140549
- AUR1: null, classical genetics PMID:8668135; null, classical genetics PMID:8593016; null, systematic mutation set PMID:12140549
- AVO1: null, systematic mutation set PMID:12140549; null, classical genetics PMID:12408816
- BBP1: null, classical genetics PMID:8913743; overexpression, classical genetics, overexpression at high levels (GALp) is toxic PMID:8913743; null, systematic mutation set PMID:12140549; 1 more
- BCD1 (Bcd1p): null, systematic mutation set PMID:12140549
- BCP1: null, systematic mutation set PMID:12140549
- BDP1: null, classical genetics PMID:8662956; null, systematic mutation set PMID:12140549
- BEM1: null, systematic mutation set PMID:20413493
- BEM3: overexpression, classical genetics, majority of cells arrest as large unbudded cells with unpolarized actin PMID:17914457
- BET1: null, systematic mutation set PMID:12140549
- BET2: null, systematic mutation set PMID:12140549
- BET3: null, classical genetics PMID:8590804; null, systematic mutation set PMID:12140549
- BET4: null, classical genetics PMID:1651172; null, systematic mutation set PMID:12140549
- BET5: null, classical genetics PMID:9611195; null, systematic mutation set PMID:12140549
- BFR2 (rRNA-processing protein BFR2): null, classical genetics PMID:9472076; null, systematic mutation set PMID:12140549
- BGL2: overexpression, classical genetics, complete loss of cell proliferation PMID:39536411
- BIG1: null, systematic mutation set PMID:12140549
- BIK1: null, homozygous diploid, ploidy-specific lethality; tetraploid derivative of the homozygous gene deletion collection strain i PMID:17024086
- BIM1: overexpression, classical genetics, modest two-fold increase in cell number after 10 hours in galactose (GAL1 promoter) with <5% remaini PMID:9398684; overexpression, systematic mutation set PMID:16455487; null, homozygous diploid, systematic mutation set, ploidy-specific lethality; tetraploid derivative of the homozygous gene deletion collection strain i PMID:17024086
- BIR1: null, classical genetics PMID:10702224; null, classical genetics PMID:16381814
- BMS1 (GTPase BMS1): null, systematic mutation set PMID:12140549
- BNI1: overexpression, classical genetics, alpha-factor, toxic to cells; results in the formation of large round cells PMID:9082982
- BOS1: null, classical genetics PMID:2007627; null, systematic mutation set PMID:12140549
- BPL1: null, classical genetics PMID:9688262; null, systematic mutation set PMID:12140549; overexpression, systematic mutation set PMID:16455487
- BRF1: null, classical genetics PMID:1398071; null, systematic mutation set PMID:12140549; reduction of function, classical genetics PMID:10733531; 2 more
- BRL1: null, systematic mutation set PMID:12140549; null, classical genetics PMID:15882446; null, classical genetics, unable to support growth at 23, 30 and 37 deg C PMID:35293775; 7 more
- BRN1: null, classical genetics PMID:10811823; null, classical genetics PMID:10749930; null, systematic mutation set PMID:12140549
- BRR2: null, classical genetics PMID:8670905; null, systematic mutation set PMID:12140549
- BRR6: null, systematic mutation set PMID:12140549; null, classical genetics, fails to grow after a plasmid shuffle, indicating that the AαH is essential for function PMID:41699387; null, classical genetics PMID:41699387; 3 more
- BRX1: null, classical genetics, terminal phenotype of cells is a microcolony of 4-6 cells, with a non-uniform cell cycle arrest poin PMID:11843177; null, systematic mutation set PMID:12140549
- BUB1 (protein kinase BUB1): null, homozygous diploid, systematic mutation set, elevated temperature (37°C), ploidy-specific thermosensitive; tetraploid derivative of the homozygous gene deletion collection st PMID:17024086
- BUB3: null, homozygous diploid, systematic mutation set, ploidy-specific lethality; tetraploid derivative of the homozygous gene deletion collection strain i PMID:17024086
- BUD26: null, systematic mutation set PMID:20413493
- BUD27 (prefoldin-like protein): null, homozygous diploid, systematic mutation set PMID:11470404
- BUR6: null, classical genetics PMID:9023340; null, systematic mutation set PMID:12140549
- CAB1: null, systematic mutation set PMID:12140549; null, classical genetics PMID:19266201; null, classical genetics PMID:33396642
- CAB2: null, systematic mutation set PMID:12140549; null, classical genetics PMID:19266201
- CAB3: null, systematic mutation set PMID:12140549; null, classical genetics PMID:19266201
- CAB4: null, systematic mutation set PMID:12140549; null, classical genetics PMID:19266201
- CAB5: null, systematic mutation set PMID:12140549; null, classical genetics PMID:19266201
- CAK1: null, systematic mutation set PMID:12140549
- CBF2: null, systematic mutation set PMID:12140549; conditional, homozygous diploid, permissive temperature (24°C), ploidy-specific lethality; tetraploid derivative of the ts allele is temperature sensitive at 24°C a PMID:17024086; null, classical genetics PMID:42686770
- CBF5: null, classical genetics PMID:8336724; null, systematic mutation set PMID:12140549
- CBK1: null, systematic mutation set PMID:12140549; null, classical genetics, inviability attributed to ssd1-v allele in the S288C background PMID:15972461
- CCA1: null, systematic mutation set PMID:12140549
- CCC1: overexpression, systematic mutation set PMID:16455487
- CCL1: null, systematic mutation set PMID:12140549
- CCT2: null, classical genetics PMID:7916460; null, classical genetics, germinated spores arrest as large, budded cells PMID:7908441; null, systematic mutation set PMID:12140549
- CCT3 (chaperonin-containing T-complex subunit CCT3): null, classical genetics PMID:7916460; null, systematic mutation set PMID:12140549
- CCT4: null, classical genetics PMID:7916461; null, systematic mutation set PMID:12140549
- CCT5: null, systematic mutation set PMID:12140549
- CCT6: null, classical genetics, lethal at all temperatures tested PMID:9409825; null, classical genetics PMID:8034610; null, systematic mutation set PMID:12140549
- CCT7: null, systematic mutation set PMID:12140549
- CCT8: null, classical genetics PMID:10407272; null, systematic mutation set PMID:12140549
- CDC1: null, classical genetics PMID:8643535; null, systematic mutation set PMID:12140549
- CDC10: null, classical genetics, lethal, due to the role of the hydrophobic crest in assembly of septin octamers and apolar filaments PMID:38184752; null, classical genetics, lethal, due to the role of α0-helix in stabilizing the NC-interface (G-domain N- and C-termini) impo PMID:38184752
- CDC11: conditional, classical genetics, elevated temperature (37°C), arrest with highly elongated buds PMID:9813092; null, systematic mutation set PMID:12140549; null, classical genetics, lethal at all tested temperatures PMID:40137961
- CDC12: null, systematic mutation set PMID:12140549; null, classical genetics, lethal at all tested temperatures PMID:40137961
- CDC123: null, systematic mutation set PMID:12140549; null, classical genetics PMID:15319434
- CDC13 (telomere-binding protein CDC13): null, classical genetics PMID:7565765; null, classical genetics PMID:11046137; null, systematic mutation set PMID:12140549
- CDC14: null, classical genetics PMID:11967829; null, systematic mutation set PMID:12140549
- CDC15: null, systematic mutation set PMID:12140549; conditional, homozygous diploid, permissive temperature (24°C), ploidy-specific lethality; tetraploid derivative of the ts allele is lethal at 24°C and above PMID:17024086
- CDC16: null, systematic mutation set PMID:12140549
- CDC19: null, systematic mutation set PMID:12140549
- CDC20: null, systematic mutation set PMID:12140549; conditional, homozygous diploid, elevated temperature (37°C), ploidy-specific lethality; tetraploid derivative of the ts allele is temperature sensitive at 37°C PMID:17024086
- CDC21 (thymidylate synthase): null, systematic mutation set PMID:12140549
- CDC23: null, systematic mutation set PMID:12140549
- CDC24: null, systematic mutation set PMID:12140549; null, classical genetics PMID:14988726; overexpression, classical genetics, overexpression of constitutively active, membrane-targeted allele of CDC24 is lethal; cells arrest a PMID:14988726; 1 more
- CDC25: null, classical genetics PMID:2176715; null, systematic mutation set PMID:12140549
- CDC27: null, systematic mutation set PMID:12140549
- CDC28: null, systematic mutation set PMID:12140549
- CDC3: null, systematic mutation set PMID:12140549
- CDC31: null, systematic mutation set PMID:12140549
- CDC33: null, systematic mutation set PMID:12140549
- CDC34: null, classical genetics, germinate without dividing and form multiple, elongated buds PMID:2842867; reduction of function, classical genetics PMID:1639076; null, systematic mutation set PMID:12140549; 1 more
- CDC36: null, systematic mutation set PMID:12140549
- CDC37: null, systematic mutation set PMID:12140549
- CDC39: null, systematic mutation set PMID:12140549
- CDC4: null, systematic mutation set PMID:12140549
- CDC40: null, systematic mutation set PMID:20413493
- CDC42: null, classical genetics PMID:10637312; null, systematic mutation set PMID:12140549; null, classical genetics PMID:31940256
- CDC43: null, systematic mutation set PMID:12140549
- CDC45: null, classical genetics PMID:9001208; null, systematic mutation set PMID:12140549; unspecified, classical genetics PMID:30913274
- CDC48 (AAA family ATPase CDC48): null, systematic mutation set PMID:12140549
- CDC5: null, classical genetics PMID:8321244; null, systematic mutation set PMID:12140549; overexpression, systematic mutation set PMID:16455487; 1 more
- CDC53: null, classical genetics PMID:8943317; null, systematic mutation set PMID:12140549
- CDC6: null, classical genetics PMID:9892652; repressible, classical genetics, unable to support growth under GAL repressing conditions (in contrast to wt CDC6), unless overexpres PMID:8930895; null, systematic mutation set PMID:12140549
- CDC60: null, systematic mutation set PMID:12140549
- CDC7: null, systematic mutation set PMID:12140549
- CDC8: null, systematic mutation set PMID:12140549
- CDC9: null, systematic mutation set PMID:12140549
- CDH1: overexpression, classical genetics, alpha-factor block release, cells complete S phase but fail to separate SPBs PMID:18500339
- CDS1 (phosphatidate cytidylyltransferase): null, systematic mutation set PMID:12140549
- CEF1: null, classical genetics PMID:9632794; null, systematic mutation set PMID:12140549
- CEG1: null, classical genetics PMID:1315757; null, systematic mutation set PMID:12140549
- CEP3: null, systematic mutation set PMID:12140549
- CET1: null, classical genetics PMID:9345280; null, systematic mutation set PMID:12140549
- CFD1: null, classical genetics PMID:10628851; null, systematic mutation set PMID:12140549
- CFT1: null, systematic mutation set PMID:12140549
- CFT2: null, systematic mutation set PMID:12140549
- CGR1: null, systematic mutation set PMID:20413493
- CHC1: null, classical genetics, original strain harbored a suppressor, scd1 PMID:3116672
- CHS2: null, systematic mutation set PMID:12140549; overexpression, classical genetics, cells grow in chains before dying PMID:19713768
- CIA1: null, systematic mutation set PMID:12140549
- CIA2 (iron-sulfur cluster assembly protein CIA2): null, systematic mutation set PMID:12140549
- CIK1: overexpression, systematic mutation set PMID:16455487
- CKS1: null, classical genetics, germinate to to form microcolonies of less than 50 cells PMID:2664468; null, systematic mutation set PMID:12140549
- CLB3: overexpression, systematic mutation set PMID:16455487
- CLB5: overexpression, systematic mutation set PMID:16455487
- CLF1: null, classical genetics PMID:10445879; null, classical genetics PMID:11105756; null, systematic mutation set PMID:12140549
- CLP1: null, systematic mutation set PMID:12140549
- CMD1: null, classical genetics PMID:3533275; null, systematic mutation set PMID:12140549; conditional, homozygous diploid, elevated temperature (30°C), ploidy-specific lethality; tetraploid derivative of the ts allele is temperature sensitive at 30°C a PMID:17024086
- CNM67: null, homozygous diploid, systematic mutation set PMID:11470404; null, homozygous diploid, ploidy-specific lethality; tetraploid derivative of the homozygous deletion strain is lethal PMID:17024086
- CNS1: null, systematic mutation set PMID:12140549
- COF1 (cofilin): null, classical genetics PMID:8440472; null, systematic mutation set PMID:12140549
- COG2: null, systematic mutation set PMID:12140549
- COG3: null, systematic mutation set PMID:12140549
- COG4: null, systematic mutation set PMID:12140549; null, classical genetics PMID:11733049
- COP1: null, systematic mutation set PMID:12140549
- COX20: overexpression, systematic mutation set PMID:16455487
- COX9: overexpression, systematic mutation set PMID:16455487
- CRM1: null, systematic mutation set PMID:12140549
- CRS1: null, systematic mutation set PMID:12140549; null, classical genetics PMID:30824121
- CSE1: null, classical genetics, spores germinate but stop growing after one division PMID:8336709; overexpression, classical genetics, poly(A)+ RNA accumulates in the nucleus PMID:9774694; null, systematic mutation set PMID:12140549
- CSE4: null, classical genetics PMID:10095102; null, systematic mutation set PMID:12140549; overexpression, classical genetics, overexpression of a completely stable version of Cse4 is toxic PMID:15530401; 2 more
- CSL4: repressible, classical genetics PMID:10465791; null, classical genetics PMID:10953080; null, systematic mutation set PMID:12140549
- CTF13: null, systematic mutation set PMID:12140549
- CTF18: null, homozygous diploid, systematic mutation set, ploidy-specific lethality; tetraploid derivative of the homozygous gene deletion collection strain i PMID:17024086
- CTH1 (putative mRNA-binding protein CTH1): overexpression, systematic mutation set PMID:16455487
- CTK1: null, systematic mutation set PMID:20413493
- CTR1: overexpression, systematic mutation set PMID:16455487
- CTR86 (Ctr86p): null, homozygous diploid, systematic mutation set PMID:11470404; null, systematic mutation set PMID:12140549
- CUP2 (Cup2p): overexpression, systematic mutation set PMID:16455487
- CUS1: null, systematic mutation set PMID:12140549
- CWC2: repressible, classical genetics PMID:12088152; null, systematic mutation set PMID:12140549
- CWC22: null, systematic mutation set PMID:12140549
- CWC23: null, systematic mutation set PMID:12140549
- CWC24: null, systematic mutation set PMID:12140549; repressible, classical genetics PMID:17974558; reduction of function, classical genetics PMID:29632376
- CWC25: null, systematic mutation set PMID:12140549
- CYC8: null, systematic mutation set PMID:20413493
- CYR1: null, systematic mutation set PMID:12140549
- CYS3: null, systematic mutation set PMID:20413493
- CYS4: null, systematic mutation set PMID:20413493
- DAD1: null, systematic mutation set PMID:12140549
- DAD2: null, classical genetics PMID:10375630; null, systematic mutation set PMID:12140549
- DAD3: null, systematic mutation set PMID:16510898
- DAD4: null, classical genetics PMID:15632076; null, systematic mutation set PMID:16510898
- DAM1: null, systematic mutation set PMID:12140549; conditional, homozygous diploid, elevated temperature (35°C), ploidy-specific lethality; tetraploid derivative of the ts allele is temperature sensitive at 35°C a PMID:17024086
- DBF20: overexpression, systematic mutation set PMID:16455487
- DBF4: null, classical genetics PMID:1514326; null, systematic mutation set PMID:12140549
- DBP10: null, classical genetics PMID:10871363; null, systematic mutation set PMID:12140549
- DBP2: null, systematic mutation set PMID:12140549
- DBP5: null, systematic mutation set PMID:12140549; reduction of function, classical genetics PMID:19805289
- DBP6 (putative ATP-dependent RNA helicase DBP6): null, classical genetics PMID:9528757; null, systematic mutation set PMID:12140549
- DBP8: null, classical genetics PMID:11222764
- DBP9: null, systematic mutation set PMID:12140549
- DCC1: null, homozygous diploid, systematic mutation set, elevated temperature (37°C), ploidy-specific lethality; tetraploid derivative of the homozygous gene deletion collection strain i PMID:17024086
- DCP1: null, systematic mutation set PMID:12140549
- DCP2: null, systematic mutation set PMID:12140549
- DED1: null, systematic mutation set PMID:12140549
- DED81: null, systematic mutation set PMID:12140549
- DFR1: null, systematic mutation set PMID:12140549
- DHR2 (RNA helicase): null, systematic mutation set PMID:12140549
- DIB1: null, classical genetics PMID:11720284; null, systematic mutation set PMID:12140549
- DIM1: null, systematic mutation set PMID:12140549
- DIP2: null, classical genetics PMID:11054824; null, systematic mutation set PMID:12140549
- DIS3: null, classical genetics PMID:8896453; repressible, classical genetics PMID:9390555; null, systematic mutation set PMID:12140549; 1 more
- DJP1: overexpression, systematic mutation set PMID:16455487
- DML1 (Dml1p): null, systematic mutation set PMID:12140549
- DMO1: null, homozygous diploid, systematic mutation set, ploidy-specific lethality; tetraploid derivative of the homozygous gene deletion collection strain i PMID:17024086
- DNA2: null, classical genetics PMID:11452032; null, systematic mutation set PMID:12140549; reduction of function, classical genetics PMID:20007605
- DOP1: null, classical genetics PMID:10931277; null, systematic mutation set PMID:12140549; repressible, classical genetics, inviable on plates but continues to grow in liquid media PMID:30981741
- DPB11: null, systematic mutation set PMID:12140549
- DPB2: null, classical genetics PMID:2052544; null, systematic mutation set PMID:12140549
- DPM1: null, systematic mutation set PMID:12140549
- DPM2: null, classical genetics PMID:33255655
- DPS1: null, classical genetics PMID:2647492; null, systematic mutation set PMID:12140549
- DRE2: null, systematic mutation set PMID:12140549; null, classical genetics PMID:27672211; reduction of function, classical genetics PMID:27672211
- DRS1: null, classical genetics PMID:1454790; null, systematic mutation set PMID:12140549
- DSK2: overexpression, classical genetics, arrest with an increased percentage of large-budded cells (25% vs 11% in wildtype) with abnormal nuc PMID:8682868; overexpression, classical genetics, arrest with an increased percentage of large-budded cells (43% vs 11% in wildtype) with abnormal nuc PMID:8682868
- DSL1: null, systematic mutation set PMID:12140549; null, classical genetics PMID:15942868
- DSN1: null, systematic mutation set PMID:12140549; reduction of function, classical genetics PMID:23334295
- DUO1: null, systematic mutation set PMID:12140549
- DUT1: null, systematic mutation set PMID:12140549
- DYS1 (deoxyhypusine synthase): null, systematic mutation set PMID:12140549
- EBP2 (Ebp2p): null, classical genetics PMID:10773443; null, systematic mutation set PMID:12140549
- ECM16: null, systematic mutation set PMID:12140549
- ECM9: null, systematic mutation set PMID:12140549
- ECO1: null, systematic mutation set PMID:12140549
- EFB1 (translation elongation factor 1 subunit beta): null, classical genetics PMID:8420802; null, systematic mutation set PMID:12140549
- EFR3: null, classical genetics PMID:19075114
- ELP3: overexpression, classical genetics, overexpression is toxic to wt cells PMID:35735140
- EMG1 (18S rRNA pseudouridine methyltransferase): null, systematic mutation set PMID:12140549
- EMW1: null, classical genetics PMID:9544246; null, systematic mutation set PMID:12140549
- ENP1: null, systematic mutation set PMID:12140549
- ENP2 (ribosome biosynthesis protein ENP2): null, systematic mutation set PMID:12140549
- EPL1: null, classical genetics PMID:10911987; null, homozygous diploid, systematic mutation set PMID:11470404; null, systematic mutation set PMID:12140549
- ERB1: null, systematic mutation set PMID:12140549
- ERD2: null, classical genetics PMID:2194670; null, systematic mutation set PMID:12140549
- ERG1: null, systematic mutation set PMID:12140549
- ERG10 (acetyl-CoA C-acetyltransferase): null, systematic mutation set PMID:12140549
- ERG11: null, classical genetics, Null mutant is inviable under standard (aerobic) conditions PMID:3322742; null, systematic mutation set PMID:12140549
- ERG12: null, systematic mutation set PMID:12140549
- ERG13: null, systematic mutation set PMID:12140549
- ERG20: null, classical genetics PMID:2681213; null, systematic mutation set PMID:12140549
- ERG24: null, classical genetics, reconstructed and sporulated using BY4743; original strain may have suppressor, or other compensator PMID:27711131; null, classical genetics PMID:27711131
- ERG25: null, systematic mutation set PMID:12140549
- ERG26: null, systematic mutation set PMID:12140549
- ERG27 (3-keto-steroid reductase): null, classical genetics PMID:10535978; null, systematic mutation set PMID:12140549
- ERG29: null, systematic mutation set PMID:12140549; null, classical genetics, in a respiratory-competent strain
- ERG7: null, systematic mutation set PMID:12140549
- ERG8: null, systematic mutation set PMID:12140549
- ERG9: null, systematic mutation set PMID:12140549
- ERO1: null, systematic mutation set PMID:12140549
- ERV1: null, classical genetics PMID:1552903; null, systematic mutation set PMID:12140549; reduction of function, classical genetics PMID:24625320
- ESA1: null, systematic mutation set PMID:12140549; reduction of function, classical genetics PMID:15964809
- ESF1: null, systematic mutation set PMID:12140549
- ESF2: null, classical genetics PMID:10648625; null, systematic mutation set PMID:12140549
- ESP1: null, systematic mutation set PMID:12140549; conditional, homozygous diploid, permissive temperature (24°C), ploidy-specific lethality; tetraploid derivative of the ts allele is temperature sensitive at 24°C a PMID:17024086
- ESS1 (peptidylprolyl isomerase ESS1): null, classical genetics, spores germinate and divide up to 8 generations forming colonies of up to 256 cells PMID:2648698; null, classical genetics PMID:10899126; null, systematic mutation set PMID:12140549
- EXO70: null, systematic mutation set PMID:12140549; dominant negative, classical genetics PMID:18946089
- EXO84: null, classical genetics PMID:10438536; null, classical genetics PMID:11425851; null, systematic mutation set PMID:12140549
- FAD1: null, classical genetics PMID:7799934; null, systematic mutation set PMID:12140549
- FAF1: null, classical genetics PMID:15078877; null, systematic mutation set PMID:12140549
- FAL1: null, classical genetics PMID:10649455; null, systematic mutation set PMID:12140549
- FAP7: null, systematic mutation set PMID:12140549
- FAR1: overexpression, systematic mutation set PMID:16455487
- FAS1: null, systematic mutation set PMID:12140549
- FAS2: null, systematic mutation set PMID:12140549
- FBA1: null, systematic mutation set PMID:12140549
- FCF1: null, systematic mutation set PMID:12140549; null, classical genetics PMID:16762320; repressible, classical genetics PMID:16769905
- FCF2: null, systematic mutation set PMID:12140549; null, classical genetics PMID:16762320

Identifier: APO:0000112
Parent terms: is a essentiality
Child terms with annotated genes: inviable (glucitol) (1); inviable (sirolimus) (1); inviable (galactose) (1)
